# MAP2K6 (mitogen-activated protein kinase kinase 6)

Organism: Homo sapiens
Source: KEA3, STRING library
Content: functional partners from STRING

Associated proteins (731):
TRAFD1, TNFSF10, MINK1, MYOG, SUCLG1, IRAK3, CAMK2A, NF1, SLC48A1, ITIH3, MAD1L1, PPP6C, PPP3CA, PCMTD2, CCM2, ICA1L, DAPK2, MAPK7, PPP3R1, ATM, SOCS2, FRK, PDP1, CDK14, GADD45B,
LCK, MAP2K3, PRDX6, TSSK4, BHLHE41, PTCRA, NKX3-1, COX19, RNF145, MAPK9, PPP1R1B, TP53, NT5DC4, FBXO32, BNIP2, IP6K3, CCND2, SLC2A4, RPS6KB1, IRF7, CREB1, TGFB1, MAP3K9, CDC42, MAP3K5,
STAT4, CSNK1D, SNX16, IKBKE, NOTCH1, NFE2L2, PAK1, UBE2D3, TSSK3, NOX4, OXSR1, CAMK1G, MAPK10, SMAD5, AMZ2, CSNK2A2, PHKG2, CD4, BZW1, TXN, COL12A1, LRRK2, RCOR2, KLHDC2, TNNT1,
PLA2G4E, MMP3, UBE2V1, IGFBP3, CDK4, PPM1J, CHUK, YAP1, CHEK2, EIF4EBP1, UNG, GNA15, CASP3, DUSP10, GRIN2B, MEF2B, HMGB1, PIP4K2A, GAK, SHMT1, TBK1, REL, HGF, TMEM225, MAPK1,
NRBP2, KIF1C, TP53I11, MAP4, LYN, KPNA3, TLR3, RELA, GRIN1, CARD9, MSX1, IL2, RHOC, SRC, PKN1, IP6K1, ATG3, NYAP2, A1BG-AS1, POU6F2, PTPRA, KIF9, PICK1, CARD11, SETD2,
MAPK14, DLX6, RIPK1, CTLA4, GRIK2, CIDEA, FOXD3, LCT, TRAF3, ATF7, BLK, TAB1, IPMK, JDP2, LMO4, CPA4, FOS, CDKL1, CCDC13, GPATCH2, NEK3, RAF1, CPEB4, CXCR3, GRIN2A,
NPEPL1, HSPA5, S100B, TLR7, HSP90AA1, TRADD, SDF4, CASP9, TOLLIP, AGTR1, MBP, PIM3, CCL5, PRKAA2, NRAS, PPM1F, HDAC4, NPDC1, NMB, CYCS, PTPN3, DECR1, NFATC1, CRKL, SPAG11A,
TSSK2, ATP1A3, STK38, ACTN2, MAP3K8, IRAK1, RAP1A, IL4, MYOD1, MAPK6, DOC2B, TRAF6, GNAO1, BECN1, TMEM68, CDC25C, PRDX2, PRDX1, HPRT1, MAPK3, VCAM1, ZNF33A, TAOK1, PIM1, CREBBP,
MGAM, TAOK3, CDH4, ALS2CL, SOD2, CTNNB1, DUSP6, PHKG1, SYNGAP1, PCMTD1, ARRB2, CDH2, HSPB1, KIF6, CYLD, DSCR8, MAPK4, PRKACA, APAF1, CD40, HMOX2, FBXO31, NR4A3, MAPKAPK5, PPM1N,
AURKC, ATF1, IRAK4, OCIAD1, TRAF5, TLR9, UBASH3B, KLHDC7B, KLHDC10, MAP2K5, MAPK8IP1, RABEPK, NGFR, FAS, MAP3K13, MAP3K1, MAP3K10, NT5C2, STAT3, PLK3, GLRA2, GNB1, STK17B, JUNB, SUGT1,
RRAS2, NES, TLR5, PPP5C, PF4, FGF2, TEN1-CDK3, NEK6, IL6R, ARSG, ALDH7A1, ABL1, CASP1, SRF, FOSB, PABIR2, IL18, JAK1, KRAS, RPS6KA4, SIAH2, CCN1, IL10, RIMS2, INS,
NOD1, TAB2, PTEN, GRB2, DUOX1, FOXO1, CDK16, MKNK2, CDH15, CFLAR, MAPK11, PLCB4, GADD45G, ACTN1, TSSK6, ITPKB, PAX7, CUL1, RPS6KA3, TCERG1, PPM1L, ANAPC15, CDKN2A, CCNA2, KISS1,
ATF2, STK16, BUB1B, TSSK1B, MAP2K4, NUAK1, FASLG, PNCK, CAT, SOD1, DUSP9, CCND1, MAPKAPK2, CAMK4, MAPKAPK3, RPS6KA1, HAND2, CAMK1D, TMEM163, TIRAP, CDK7, CNGA2, BCL2L1, IL1R2, TLR6,
MSTN, MYLK4, PTPRR, CHEK1, DUSP2, THRSP, ZYX, NFAT5, NR2C2, CACNG3, DUSP4, CUL3, PLAUR, DHRS12, PDIK1L, IFT74, PSKH2, CCL2, HDAC5, SOCS3, GALK2, PPM1B, LARS1, SIRT1, TADA2A,
STK17A, PRKAA1, BMP2, GNAS, MAP4K4, CXCL11, TNS1, TAB3, DDX52, UBE2R2, KCNJ16, TLR1, GDF11, CDKN1A, PAK3, CAMK1, ESR1, TTYH2, SUCLA2, RUNX2, SRPK3, EPHA2, ICAM1, CDON, LY6G6D,
CNGA3, FOXO3, MTOR, CXCL9, DUOX2, ZFP69, SLC4A3, PI3, CXCR4, POU6F1, LGALS4, SIAH1, SMAD2, UCP1, FBXO25, NCOA2, RPS6KA5, PTS, TMCO5A, MMP13, BCL2L11, DEK, ANKRD45, PABIR3, LRRK1,
RHOA, CDK20, TLR8, FPR1, ZFP36, IRF1, SRRM1, PTPN11, MAP3K20, PTPA, ALB, CA13, NGF, MAP3K15, PSKH1, CDKL2, WASF1, KAT2B, CAMK2D, ANTXR2, DUSP16, CSF2, CAMK2B, CDKN2B, MAP2K1,
FOSL1, MCMBP, RPS15A, GSK3B, MRPL58, GNGT1, MAPK8, DUSP8, KLHDC9, SLC39A7, RASSF1, RELB, RASD1, ATP6V0C, AKT2, NOS1, FADD, FAM161A, PEBP1, GPR174, SIAH3, CDK17, NFKB1, CDK3, AKAP8L,
MEF2D, RACK1, NOX5, MAP3K12, ANTXR1, IGF1, PSMD11, IKBKG, STK39, IRAK2, MAP3K21, CD8A, COPZ1, YWHAE, TLR2, KRTCAP2, FAR1, NFATC3, HSPB2, AKT3, MAP3K2, TBPL2, FOSL2, MYC, ABCA5,
RAP1B, MECP2, DAXX, NPHS1, TNFRSF1A, RPS5, BRAF, HIF1A, CASP8, FGFBP1, GLRA1, BCL10, ITIH1, MRPS7, LEMD3, RIPK3, CANX, KCNJ2, ZFTRAF1, GLYR1, PSMD6, NUDT17, PTPN7, VARS2, CHD1L,
GDF15, FOXH1, DDIT3, CSNK1A1L, PAK4, PPM1A, ATP1A1, BMPR2, ZG16B, AKT1, CDK15, CTNNA2, LANCL1, BDNF, STK38L, NOX3, UBA2, ANGPTL6, DUSP5, PHF20, NAALAD2, PPM1D, MAP3K3, CDK18, IRF3,
MAP3K11, IP6K2, LANCL2, NFE2L1, CCNB1, IL6ST, CTNNA1, RNH1, GAPDH, MYD88, IL17A, MMP9, SOS1, IL1R1, SKP1, CREB5, HPGDS, FYN, COPS2, ARHGAP24, DLK1, MAP3K6, STK11, REM1, AURKA,
CSF1, ATP7A, JUND, RHOBTB2, MARK1, MEF2A, THBS1, DPT, APBA2, JUN, BUB1B-PAK6, STAT1, IL6, CXCL8, NEK2, PCMT1, TP73, CXCL10, CD28, ACTBL2, PFKFB3, CDK6, CDK1, NKX2-5, PPP3CB,
BIRC2, ACTB, SCRIB, IQGAP2, SGK1, ITPKC, FBXO42, CNGA1, CST1, RAP1GAP2, MYF5, AURKB, RASSF7, CARM1, PDPK1, CCN5, PRKACB, SMAD7, PLCD1, TLR10, MDM2, SPAG9, ANXA5, MEF2C, TNFSF11,
DLG1, TNF, TRAF1, VARS1, STYXL1, DUSP12, NFKBIA, TRAF4, MOS, ATP1A2, BMP4, UBE2N, LANCL3, PTPN1, LZTR1, GLRA4, CDK10, SARM1, MAPK8IP2, SNCA, ERLIN1, PIP4K2B, ATF3, UNK, KLHDC1,
CCDC137, ABCA10, TGM6, PLCB2, TNIK, SLC2A4RG, STK26, SGK3, CCNE1, MAPK15, CAMK2G, RAC1, CYBB, PPARGC1A, PPRC1, SDHC, NOX1, TRH, PPP2R1B, PRKX, PIP4K2C, MPC1, RPS6KB2, MAPK8IP3, APPL1,
MKKS, NME1, GLRA3, NFKBIB, SMAD4, RAC2, PAK2, MAP2K2, HSPA4, DLX5, MED23, SOX9, UBE2G1, SPP1, IRS1, NFKB2, MAD2L1, NOD2, ZFYVE19, MAPK12, DRG2, VEGFA, MAP3K7, GLUL, MYF6,
KEAP1, PRKACG, HRAS, RSU1, LRCH1, MAPK13, PIM2, RIPK2, EGR1, PRKAR1A, FN1, CSNK1E, TAOK2, IL1B, TRAF2, ATP2A2, ULK3, H3-7, NUAK2, FGF21, CDKL4, PABIR1, EGF, MITF, DUSP19,
ABCA6, CDK5, COPZ2, PTGS2, GPX1, MAP3K4, CDK2, MXI1, HSPB3, STRN3, DUSP7, CDK9, GPAT3, SMAD9, EIF4E, ERLIN2, GADD45A, SMAD3, DUSP1, DCTN1, CDC34, NIM1K, DAPK3, EP300, RAC3,
STK24, SGK2, TLR4, CDC42EP4, NFATC4, IKBKB
